# polymeric immunoglobulin receptor activity

Organism: Rattus norvegicus
Source: Gene Ontology annotations
Aspect: molecular function
Evidence codes: ISO sequence orthology

Combining with a J-chain-containing polymeric immunoglobulin of the IgA or IgM isotypes via the Fc region, and transmitting the signal from one side of the membrane to the other to initiate a change in cell activity.

Genes annotated directly (1):
- Pigr (polymeric immunoglobulin receptor): enables, ISO

Identifier: GO:0001792
Parent terms: is a immunoglobulin receptor activity
